# heart and brain malformation syndrome

Organism: Homo sapiens
Source: GenCC gene-disease validity submissions

Genes (1):
- SMG9 (SMG9 nonsense mediated mRNA decay factor): strong (autosomal recessive, Labcorp Genetics (formerly Invitae)) PMID:27018474; strong (autosomal recessive, PanelApp Australia) PMID:27018474 PMID:31390136

Identifier: MONDO:0014833
